Gene set: Cholangiocarcinoma
Species: Homo sapiens
Database: Enrichr library GeDiPNet 2023
Set type: genes associated with a disease
Resource: http://gedipnet.bicnirrh.res.in/

Genes (32):
- PTPN3 (protein tyrosine phosphatase non-receptor type 3)
- SP110 (SP110 nuclear body protein)
- KMT2C (lysine methyltransferase 2C)
- IL6 (interleukin 6)
- TCF4 (transcription factor 4)
- MST1 (macrophage stimulating 1)
- TP53 (tumor protein p53)
- SP140 (SP140 nuclear body protein)
- PEG3 (paternally expressed 3)
- PRKACB (protein kinase cAMP-activated catalytic subunit beta)
- MSLN (mesothelin)
- SLC5A5 (solute carrier family 5 member 5)
- NOS2 (nitric oxide synthase 2)
- PTEN (phosphatase and tensin homolog)
- PRKACA (protein kinase cAMP-activated catalytic subunit alpha)
- BRAF (B-Raf proto-oncogene, serine/threonine kinase)
- KRAS (KRas proto-oncogene, GTPase)
- SMAD4 (SMAD family member 4)
- RNF43 (ring finger protein 43)
- ROBO2 (roundabout guidance receptor 2)
- GNAS (GNAS complex locus)
- PBRM1 (polybromo 1)
- ARID1A (AT-rich interaction domain 1A)
- EGFR (epidermal growth factor receptor)
- DCTN4 (dynactin subunit 4)
- GPR35 (G protein-coupled receptor 35)
- ERBB2 (erb-b2 receptor tyrosine kinase 2)
- IDH1 (isocitrate dehydrogenase (NADP(+)) 1)
- BAP1 (BRCA1 associated deubiquitinase 1)
- FGFR2 (fibroblast growth factor receptor 2)
- PTGS2 (prostaglandin-endoperoxide synthase 2)
- IDH2 (isocitrate dehydrogenase (NADP(+)) 2)
